# compaction

Organism: Homo sapiens
Source: Harmonizome dataset GeneRIF Biological Term Annotations
Set type: biological term
Association: gene-biological term associations from literature-supported statements describing functions of genes
Measurement: association by literature curation

Genes (23):
- LMNA (lamin A/C)
- MKI67 (marker of proliferation Ki-67)
- HMGN5 (high mobility group nucleosome binding domain 5)
- HTT (huntingtin)
- TFAM (transcription factor A, mitochondrial)
- KIF22 (kinesin family member 22)
- MIB1 (MIB E3 ubiquitin protein ligase 1)
- H3C14 (H3 clustered histone 14)
- MAPT (microtubule associated protein tau)
- PMP22 (peripheral myelin protein 22)
- MECP2 (methyl-CpG binding protein 2)
- L3MBTL1 (L3MBTL histone methyl-lysine binding protein 1)
- CDH1 (cadherin 1)
- DFFB (DNA fragmentation factor subunit beta)
- MBD1 (methyl-CpG binding domain protein 1)
- KMT5A (lysine methyltransferase 5A)
- H1-5 (H1.5 linker histone, cluster member)
- ERCC6L (ERCC excision repair 6 like DNA helicase)
- TERF1 (telomeric repeat binding factor 1)
- SFMBT1 (Scm like with four mbt domains 1)
- H4C16 (H4 histone 16)
- DTL (denticleless E3 ubiquitin protein ligase adapter)
- FGF2 (fibroblast growth factor 2)
